Organism: Mus musculus
Source: miEAA, miRWalk GO mature

microRNAs (29):
- mmu-miR-541-5p
- mmu-miR-34b-5p
- mmu-miR-181a-5p
- mmu-miR-301b-3p
- mmu-miR-340-5p
- mmu-miR-425-5p
- mmu-miR-324-3p
- mmu-miR-24-3p
- mmu-miR-149-5p
- mmu-miR-19b-3p
- mmu-miR-9-5p
- mmu-miR-297a-5p
- mmu-miR-709
- mmu-miR-758-3p
- mmu-miR-34c-5p
- mmu-miR-136-5p
- mmu-miR-190a-5p
- mmu-miR-148a-3p
- mmu-let-7b-5p
- mmu-miR-30e-5p
- mmu-miR-223-3p
- mmu-miR-1a-3p
- mmu-miR-26a-5p
- mmu-miR-122-5p
- mmu-miR-7b-5p
- mmu-miR-15a-5p
- mmu-miR-124-3p
- mmu-miR-17-5p
- mmu-miR-101a-3p

microRNA set: GO0007010 cytoskeleton organization
